Organism: Homo sapiens
Source: Harmonizome dataset DisGeNET Gene-Disease Associations
Set type: disease
Association: gene-disease associations curated from genetic association studies
Measurement: genetic association by data aggregation from genome-wide association and other genetic association studies

Genes (10):
- APOE (apolipoprotein E)
- BCL11A (BCL11 transcription factor A)
- CASP3 (caspase 3)
- CNTNAP2 (contactin associated protein 2)
- CTNNB1 (catenin beta 1)
- FOXP2 (forkhead box P2)
- KIAA0319 (KIAA0319)
- LPAR1 (lysophosphatidic acid receptor 1)
- NRN1 (neuritin 1)
- PRKCB (protein kinase C beta)

Gene list: Speech Sound Disorders
Link: https://www.disgenet.org/browser/0/1/0/C4019167
